# Nadh Cytochrome B5 Reductase Deficiency

Organism: Homo sapiens
Source: Harmonizome dataset DisGeNET Gene-Disease Associations
Set type: disease
Association: gene-disease associations curated from genetic association studies
Measurement: genetic association by data aggregation from genome-wide association and other genetic association studies

Genes (7):
- HBG2 (hemoglobin subunit gamma 2)
- DLD (dihydrolipoamide dehydrogenase)
- PDP1 (pyruvate dehydrogenase phosphatase catalytic subunit 1)
- ROS1 (ROS proto-oncogene 1, receptor tyrosine kinase)
- CYB5R3 (cytochrome b5 reductase 3)
- LPL (lipoprotein lipase)
- APOE (apolipoprotein E)

Link: https://www.disgenet.org/browser/0/1/0/C0268193
